Compound: PD128592
Species: Homo sapiens
Database: Probes & Drugs

Targets (8):
- PIK3CA (phosphatidylinositol-4,5-bisphosphate 3-kinase catalytic subunit alpha): biochemical pActivity 6.52; cellular pActivity 5.2
- PDE4D (phosphodiesterase 4D): biochemical pActivity 5.96
- PIK3R1 (phosphoinositide-3-kinase regulatory subunit 1): biochemical pActivity 6.4
- PI4KB (phosphatidylinositol 4-kinase beta): biochemical pActivity 5.56
- MTOR (mechanistic target of rapamycin kinase): biochemical pActivity 5.16
- PIK3CD (phosphatidylinositol-4,5-bisphosphate 3-kinase catalytic subunit delta): biochemical pActivity 6.21
- PIK3CG (phosphatidylinositol-4,5-bisphosphate 3-kinase catalytic subunit gamma): biochemical pActivity 7.42; cellular pActivity 6.92
- PIK3CB (phosphatidylinositol-4,5-bisphosphate 3-kinase catalytic subunit beta): biochemical pActivity 5.64
